Organism: Xenopus tropicalis
Source: Alliance of Genome Resources disease annotations
Evidence codes: IEA electronic annotation

Associated genes (67):
- trpv1 (transient receptor potential cation channel, subfamily V, member 1): marker via orthology, IEA based on Trpv1 (Rno)
- gja1 (gap junction protein alpha 1): marker via orthology, IEA based on GJA1 (Hsa)
- retn.3 (resistin, gene 3): marker via orthology, IEA based on RETN (Hsa)
- mpz (myelin protein zero): marker via orthology, IEA based on Mpz (Rno)
- bdnf (brain-derived neurotrophic factor): implicated via orthology, IEA based on Bdnf (Rno)
- vegfb (vascular endothelial growth factor B): implicated via orthology, IEA based on VEGFA (Hsa)
- apcs.3 (amyloid P component, serum gene 1): marker via orthology, IEA based on CRP (Hsa)
- mapk14 (mitogen-activated protein kinase 14): implicated via orthology, IEA based on Mapk14 (Rno)
- ifng (interferon gamma): implicated via orthology, IEA based on IFNG (Hsa)
- hhip (hedgehog interacting protein): marker via orthology, IEA based on Hhip (Rno)
- adipoq (adiponectin, C1Q and collagen domain containing): marker via orthology, IEA based on ADIPOQ (Hsa)
- mmp9.2 (matrix metallopeptidase 9 gene 2): marker via orthology, IEA based on MMP9 (Hsa)
- itgad (integrin subunit alpha D): marker via orthology, IEA based on ITGAM (Hsa)
- mbp (myelin basic protein): marker via orthology, IEA based on Mbp (Rno)
- tgfb2 (transforming growth factor beta 2): marker via orthology, IEA based on Tgfb2 (Rno)
- aldh2 (aldehyde dehydrogenase 2 family member): implicated via orthology, IEA based on ALDH2 (Hsa)
- ggt1 (gamma-glutamyltransferase 1): marker via orthology, IEA based on GGT1 (Hsa)
- ucp3 (uncoupling protein 3 (mitochondrial, proton carrier)): implicated via orthology, IEA based on UCP3 (Hsa)
- ngfr (nerve growth factor receptor): marker via orthology, IEA based on Ngfr (Rno)
- fto (FTO alpha-ketoglutarate dependent dioxygenase): implicated via orthology, IEA based on FTO (Hsa)
- insrr (insulin receptor related receptor): implicated via orthology, IEA based on InR (Dme)
- LOC105946938 (interleukin-1 beta-like): marker via orthology, IEA based on Il1b (Rno)
- cd63 (CD63 molecule): marker via orthology, IEA based on CD63 (Hsa)
- igf1r (insulin like growth factor 1 receptor): implicated via orthology, IEA based on InR (Dme)
- hif1a (hypoxia inducible factor 1 subunit alpha): marker via orthology, IEA based on HIF1A (Hsa)
- sord (sorbitol dehydrogenase): implicated via orthology, IEA based on Sord (Rno)
- ghrl (ghrelin): implicated via orthology, IEA based on GHRL (Hsa)
- hspa1b (heat shock protein family A (Hsp70) member 1B): implicated via orthology, IEA based on HSPA1B (Hsa)
- hsp70 (heat shock 70kDa protein): implicated via orthology, IEA based on HSPA1B (Hsa)
- tnf (tumor necrosis factor): marker via orthology, IEA based on Tnf (Rno)
- sigmar1 (sigma non-opioid intracellular receptor 1): marker via orthology, IEA based on Sigmar1 (Rno)
- plat (plasminogen activator, tissue): marker via orthology, IEA based on PLAT (Hsa)
- bad (BCL2 associated agonist of cell death): implicated via orthology, IEA based on Bad (Rno)
- hgf (hepatocyte growth factor): implicated via orthology, IEA based on HGF (Hsa)
- srebf1 (sterol regulatory element binding transcription factor 1): marker via orthology, IEA based on Srebf1 (Rno)
- ccl5 (chemokine (C-C motif) ligand 5): marker via orthology, IEA based on CCL5 (Hsa)
- akr1b1 (aldo-keto reductase family 1, member B1 (aldose reductase)): implicated via orthology, IEA based on Akr1b1 (Rno); IEA based on AKR1B1 (Hsa)
- epo (erythropoietin): implicated via orthology, IEA based on EPO (Hsa)
- ntrk1 (neurotrophic receptor tyrosine kinase 1): marker via orthology, IEA based on Ntrk1 (Rno)
- fgf2 (fibroblast growth factor 2): implicated via orthology, IEA based on FGF2 (Hsa)
- trpa1 (transient receptor potential cation channel, subfamily A, member 1): implicated via orthology, IEA based on Trpa1 (Rno)
- ntrk2 (neurotrophic receptor tyrosine kinase 2): marker via orthology, IEA based on Ntrk2 (Rno)
- vcam1 (vascular cell adhesion molecule 1): marker via orthology, IEA based on VCAM1 (Hsa)
- hspa1l (heat shock protein family A (Hsp70) member 1 like): implicated via orthology, IEA based on HSPA1B (Hsa)
- ngf (nerve growth factor): marker via orthology, IEA based on Ngf (Rno)
- ptgs2 (prostaglandin-endoperoxide synthase 2): implicated via orthology, IEA based on Ptgs2 (Rno)
- igf1 (insulin like growth factor 1): marker via orthology, IEA based on IGF1 (Hsa) | implicated via orthology, IEA based on Igf1 (Rno)
- vegfa (vascular endothelial growth factor A): implicated via orthology, IEA based on VEGFA (Hsa)
- il1b (interleukin 1 beta): marker via orthology, IEA based on Il1b (Rno)
- crp.1 (C-reactive protein, pentraxin-related, gene 1): marker via orthology, IEA based on CRP (Hsa)
- notch1 (notch 1 receptor): marker via orthology, IEA based on NOTCH1 (Hsa)
- cnr1 (cannabinoid receptor 1 (brain)): implicated via orthology, IEA based on Cnr1 (Rno)
- LOC116407803 (integrin alpha-M-like): marker via orthology, IEA based on ITGAM (Hsa)
- apcs.2 (amyloid P component, serum, gene 2): marker via orthology, IEA based on CRP (Hsa)
- adra2b (adrenoceptor alpha 2B): implicated via orthology, IEA based on ADRA2B (Hsa)
- ucp2 (uncoupling protein 2 (mitochondrial, proton carrier)): implicated via orthology, IEA based on UCP2 (Hsa)
- ptx3 (pentraxin 3): marker via orthology, IEA based on PTX3 (Hsa)
- mbl2 (mannose binding lectin 2): marker via orthology, IEA based on MBL2 (Hsa)
- crp.2 (C-reactive protein, pentraxin-related, gene 2): marker via orthology, IEA based on CRP (Hsa)
- insr (insulin receptor): implicated via orthology, IEA based on InR (Dme), Insr (Rno)
- lrrk2 (leucine-rich repeat kinase 2): marker via orthology, IEA based on Lrrk2 (Rno)
- f7 (coagulation factor 7 (serum prothrombin conversion accelerator)): marker via orthology, IEA based on F7 (Hsa)
- tgfb1 (transforming growth factor beta 1): marker via orthology, IEA based on Tgfb1 (Rno)
- nrg1 (neuregulin 1): marker via orthology, IEA based on Nrg1 (Rno)
- LOC101735096 (integrin alpha-D): marker via orthology, IEA based on ITGAM (Hsa)
- becn1 (beclin 1, autophagy related): marker via orthology, IEA based on Becn1 (Rno)
- casp3.2 (caspase 3, gene 2): marker via orthology, IEA based on Casp3 (Rno)

Disease: diabetic neuropathy
Peripheral, autonomic, and cranial nerve disorders that are associated with DIABETES MELLITUS. These conditions usually result from diabetic microvascular injury involving small blood vessels that supply nerves (VASA NERVORUM). Relatively common conditions which may be associated with diabetic neuropathy include third nerve palsy (see OCULOMOTOR NERVE DISEASES); MONONEUROPATHY; mononeuropathy multiplex; diabetic amyotrophy; a painful POLYNEUROPATHY; autonomic neuropathy; and thoracoabdominal neuropathy. (From Adams et al., Principles of Neurology, 6th ed, p1325)
Identifier: DOID:9743
Synonyms: asymmetric diabetic proximal motor neuropathy; diabetic amyotrophies; Diabetic Amyotrophy; diabetic asymmetric polyneuropathies; Diabetic Asymmetric Polyneuropathy; diabetic mononeuropathies
Parent terms: is a peripheral nervous system disease; is a neuropathy; is a Diabetes Complications
